Organism: Drosophila melanogaster
Source: Gene Ontology annotations
Aspect: molecular function
Evidence codes: IDA direct assay

Genes annotated directly (1):
- nej (nejire): enables, IDA PMID:19700617

GO term: histone H3K18 acetyltransferase activity
Catalysis of the reaction: acetyl-CoA + histone H3 L-lysine (position 18) = CoA + histone H3 N6-acetyl-L-lysine (position 18).
Identifier: GO:0043993
Synonyms: histone acetylase activity (H3-K18 specific); histone acetyltransferase activity (H3-K18 specific); histone H3-K18 acetyltransferase activity; histone lysine N-acetyltransferase activity (H3-K18 specific)
Parent terms: is a histone H3 acetyltransferase activity
